Disease: karyomegalic interstitial nephritis
Species: Rattus norvegicus
Database: Alliance of Genome Resources disease annotations
Description: An interstitial nephritis characterized by nephritis, interstitial fibrosis, and enlarged and atypical tubular epithelial cell nuclei that has material basis in homozygous or compound heterozygous mutation in the FAN1 gene on chromosome 15q13.3.
Identifier: DOID:0060911
Synonyms: FAN1-RELATED CONDITION; KIN; KMIN
Parent terms: is a autosomal recessive disease; is a interstitial nephritis
Evidence codes: IEA electronic annotation

Associated genes (1):
- Fan1 (FANCD2 and FANCI associated nuclease 1): implicated via orthology, IEA based on FAN1 (Hsa), Fan1 (Mmu)
